# positive regulation of pro-T cell differentiation

Organism: Rattus norvegicus
Source: Gene Ontology annotations
Aspect: biological process
Evidence codes: IEA electronic annotation; ISO sequence orthology

Any process that activates or increases the frequency, rate or extent of pro-T cell differentiation.

Genes annotated directly (1):
- Zbtb1 (zinc finger and BTB domain containing 1): involved in, IEA; ISO

Identifier: GO:2000176
Synonyms: positive regulation of pro-T lymphocyte differentiation
Parent terms: is a positive regulation of T cell differentiation; is a positive regulation of lymphoid progenitor cell differentiation; is a regulation of pro-T cell differentiation
Regulates: positively regulates pro-T cell differentiation
